# MicroRNA MIR148/152 family

Organism: Homo sapiens
Source: HGNC gene groups

In molecular biology, miR-148 is a microRNA whose expression has been demonstrated in human (MI0000253), mouse (MI0000550), rat (MI0000616) and zebrafish (MI0002015). miR-148 has also been predicted in chicken (MI0001189).  These predicted hairpin precursor sequence are related to those of miR-152, which has been expressed in mouse (MI0000174) and is predicted in human (MI0000462).The hairpin precursors (represented here) are predicted based on base pairing and cross-species conservation; their extents are not known. In this case, the mature sequence is excised from the 3' arm of the hairpin. References: PMID:23683438.

Members (3):
- MIR148B (microRNA 148b)
- MIR152 (microRNA 152)
- MIR148A (microRNA 148a)

Identifier: HGNC group 1717
Parent terms: subgroup of MicroRNAs (MIR)
